Gene list: FERM domain
Species: Homo sapiens
Database: Harmonizome dataset InterPro Predicted Protein Domain Annotations
Link: https://www.ebi.ac.uk/interpro/entry/IPR000299
Set type: protein domain
Association: protein-protein domain associations by sequence similarity to domain signatures
Measurement: association by computational motif search

Genes (47):
- EZR (ezrin)
- PTPN4 (protein tyrosine phosphatase non-receptor type 4)
- EPB41L1 (erythrocyte membrane protein band 4.1 like 1)
- PTK2 (protein tyrosine kinase 2)
- MYLIP (myosin regulatory light chain interacting protein)
- PLEKHH3 (pleckstrin homology, MyTH4 and FERM domain containing H3)
- EPB41L4A (erythrocyte membrane protein band 4.1 like 4A)
- PLEKHH2 (pleckstrin homology, MyTH4 and FERM domain containing H2)
- FRMD4A (FERM domain containing 4A)
- FRMD5 (FERM domain containing 5)
- MSN (moesin)
- PTPN21 (protein tyrosine phosphatase non-receptor type 21)
- JAK3 (Janus kinase 3)
- TLN1 (talin 1)
- FARP1 (FERM, ARH/RhoGEF and pleckstrin domain protein 1)
- PTPN14 (protein tyrosine phosphatase non-receptor type 14)
- MYO7A (myosin VIIA)
- MYO7B (myosin VIIB)
- PLEKHH1 (pleckstrin homology, MyTH4 and FERM domain containing H1)
- FRMD3 (FERM domain containing 3)
- EPB41L3 (erythrocyte membrane protein band 4.1 like 3)
- TLN2 (talin 2)
- TYK2 (tyrosine kinase 2)
- FRMD6 (FERM domain containing 6)
- JAK1 (Janus kinase 1)
- FARP2 (FERM, ARH/RhoGEF and pleckstrin domain protein 2)
- KRIT1 (KRIT1 ankyrin repeat containing)
- EPB41L5 (erythrocyte membrane protein band 4.1 like 5)
- EPB41L2 (erythrocyte membrane protein band 4.1 like 2)
- EPB41 (erythrocyte membrane protein band 4.1)
- FRMD7 (FERM domain containing 7)
- PTPN3 (protein tyrosine phosphatase non-receptor type 3)
- FRMD4B (FERM domain containing 4B)
- MYO10 (myosin X)
- JAK2 (Janus kinase 2)
- MYO15A (myosin XVA)
- FRMPD4 (FERM and PDZ domain containing 4)
- FRMD8 (FERM domain containing 8)
- FRMPD1 (FERM and PDZ domain containing 1)
- RDX (radixin)
- PTK2B (protein tyrosine kinase 2 beta)
- FRMPD2 (FERM and PDZ domain containing 2)
- NF2 (NF2, moesin-ezrin-radixin like (MERLIN) tumor suppressor)
- FRMPD3 (FERM and PDZ domain containing 3)
- EPB41L4B (erythrocyte membrane protein band 4.1 like 4B)
- FRMD1 (FERM domain containing 1)
- PTPN13 (protein tyrosine phosphatase non-receptor type 13)
